Relations of Homo sapiens PTPRN in curated interaction databases, through Pathway Commons

PTPRN interacts with ADAM10 (BioGRID) [PMID 33961781]; ADPGK (IntAct/BioGRID) [PMID 28514442, 33961781]; ALG11 (BioGRID) [PMID 33961781]; ATXN10 (BioGRID) [PMID 27432908]; BPNT2 (BioGRID) [PMID 33961781]; BZW2 (BioGRID) [PMID 27432908]; C19orf25 (BioGRID) [PMID 27432908]; CALR (IntAct/BioGRID) [PMID 27880917]; CALU (IntAct/BioGRID) [PMID 27880917]; CAND2 (BioGRID) [PMID 27432908]; CANX (IntAct/BioGRID) [PMID 27432908, 27880917]; CAPN2 (BioGRID) [PMID 11483505]; CCDC134 (IntAct/BioGRID) [PMID 32296183]; CCDC51 (IntAct/BioGRID) [PMID 28514442, 33961781]; CIP2A (BioGRID) [PMID 27432908]; CLN6 (BioGRID) [PMID 27432908]; CLN8 (BioGRID) [PMID 23142642]; CMTM6 (BioGRID) [PMID 27432908]; CNIH4 (BioGRID) [PMID 27432908]; COLGALT1 (IntAct/BioGRID) [PMID 27880917]; CSE1L (BioGRID) [PMID 27432908]; CYB5D2 (IntAct/BioGRID) [PMID 28514442, 33961781]; CYP2S1 (BioGRID) [PMID 33961781]; DDOST (IntAct/BioGRID) [PMID 27880917]; DNAAF5 (BioGRID) [PMID 27432908].
PTPRN interacts with DNAJB11 (IntAct/BioGRID) [PMID 27880917]; DNAJC16 (BioGRID) [PMID 33961781]; DYM (BioGRID) [PMID 27432908]; EIF3F (BioGRID) [PMID 31527668]; EIF3K (BioGRID) [PMID 27432908]; ERP44 (BioGRID) [PMID 27432908]; FRMD5 (BioGRID) [PMID 33961781]; FZD6 (BioGRID) [PMID 33961781]; GANAB (IntAct/BioGRID) [PMID 27432908, 27880917]; GJA8 (IntAct/BioGRID) [PMID 32296183]; GPR152 (IntAct/BioGRID) [PMID 32296183]; GRAMD1A (IntAct/BioGRID) [PMID 27880917]; HEATR3 (BioGRID) [PMID 27432908]; HFE (BioGRID) [PMID 33961781]; HLA-DRB1 (BioGRID) [PMID 33961781]; HLA-F (IntAct/BioGRID) [PMID 28514442, 33961781]; HSP90B1 (IntAct/BioGRID) [PMID 27880917]; HSPA5 (IntAct/BioGRID) [PMID 27880917, 33961781]; HYOU1 (IntAct/BioGRID) [PMID 27880917]; IPO5 (BioGRID) [PMID 27432908]; KCNK1 (BioGRID) [PMID 33961781]; KIF14 (BioGRID) [PMID 27432908]; KIF16B (BioGRID) [PMID 33961781]; LAMB3 (BioGRID) [PMID 33961781]; LEMD3 (BioGRID) [PMID 33961781].
PTPRN interacts with LMBR1L (BioGRID) [PMID 27432908]; LRFN3 (BioGRID) [PMID 33961781]; LTN1 (BioGRID) [PMID 27432908]; MADD (IntAct/BioGRID/HPRD) [PMID 16273344]; MAL (IntAct/BioGRID) [PMID 25416956]; METRN (BioGRID) [PMID 33961781]; MFSD8 (IntAct/BioGRID) [PMID 28514442, 33961781]; MIA3 (IntAct/BioGRID) [PMID 27880917]; MICAL2 (IntAct/BioGRID) [PMID 28514442, 33961781]; MON2 (BioGRID) [PMID 27432908]; MT-CO2 (BioGRID) [PMID 27432908]; NCDN (BioGRID) [PMID 27432908]; NOS1 (HPRD) [PMID 11043403]; NOS1AP (IntAct) [PMID 11043403]; NUP210 (IntAct/BioGRID) [PMID 27880917]; OS9 (BioGRID) [PMID 27432908]; P4HB (IntAct/BioGRID) [PMID 27432908, 27880917]; PDIA3 (IntAct/BioGRID) [PMID 27880917]; PDIA4 (IntAct/BioGRID) [PMID 27432908, 27880917]; PDIA6 (IntAct/BioGRID) [PMID 27432908, 27880917]; PEX19 (BioGRID) [PMID 27432908]; PLA2G7 (IntAct/BioGRID) [PMID 26186194, 28514442, 33961781]; PLOD1 (IntAct/BioGRID) [PMID 27880917]; PLOD3 (IntAct/BioGRID) [PMID 27880917]; PLP1 (IntAct/BioGRID) [PMID 21516116, 25416956, 25910212, 26871637, 32296183].
PTPRN interacts with PPIA (IntAct/BioGRID/HPRD) [PMID 16273344]; PPIB (IntAct/BioGRID) [PMID 27880917]; PRKCSH (IntAct/BioGRID) [PMID 27880917]; PTPRN2 (IntAct/BioGRID) [PMID 28514442, 33961781]; PTPRS (IntAct/BioGRID/HPRD) [PMID 16273344]; PTPRT (IntAct/HPRD) [PMID 16273344]; RANBP6 (BioGRID) [PMID 27432908]; RETSAT (BioGRID) [PMID 33961781]; RFT1 (BioGRID) [PMID 33961781]; RINT1 (BioGRID) [PMID 27432908]; RPN2 (IntAct/BioGRID) [PMID 27880917]; SAAL1 (BioGRID) [PMID 27432908]; SCO2 (BioGRID) [PMID 27432908]; SEC61A1 (BioGRID) [PMID 27432908]; SEC61A2 (BioGRID) [PMID 27432908]; SEMA7A (BioGRID) [PMID 33961781]; SGSM2 (IntAct/BioGRID) [PMID 28514442, 33961781]; SLC39A7 (BioGRID) [PMID 27432908]; SNTB2 (IntAct/BioGRID/HPRD) [PMID 11043403, 11483505]; SNX19 (IntAct/BioGRID/HPRD) [PMID 16273344, 27880917]; SPTBN4 (IntAct/BioGRID/HPRD) [PMID 11086001]; SPTLC2 (BioGRID) [PMID 27432908, 33961781]; TBC1D15 (BioGRID) [PMID 27432908]; TIMMDC1 (IntAct/BioGRID) [PMID 32296183]; TIMP2 (BioGRID) [PMID 33961781].
PTPRN interacts with TMEM214 (IntAct/BioGRID) [PMID 27432908, 28514442, 33961781]; TMEM43 (BioGRID) [PMID 27432908]; TMEM68 (BioGRID) [PMID 33961781]; TMEM80 (IntAct/BioGRID) [PMID 32296183]; TNPO1 (BioGRID) [PMID 27432908]; TNPO3 (BioGRID) [PMID 27432908]; TRDN (IntAct/BioGRID) [PMID 32296183]; TRIM13 (BioGRID) [PMID 27432908]; TRIM67 (BioGRID) [PMID 36215168]; TTYH3 (BioGRID) [PMID 27432908]; TXNDC5 (IntAct/BioGRID) [PMID 27880917]; UBE3C (BioGRID) [PMID 33961781]; UBQLN4 (IntAct/BioGRID/HPRD) [PMID 16713569]; UGGT1 (IntAct/BioGRID) [PMID 27880917]; XPO4 (BioGRID) [PMID 27432908]; XPO5 (BioGRID) [PMID 27432908]; XPO6 (BioGRID) [PMID 27432908]; XPOT (BioGRID) [PMID 27432908]; ZW10 (BioGRID) [PMID 27432908].